microRNA family: miR-361-5p
Species: Mus musculus
Database: TargetScan Mouse
Method: predicted from conserved seed matches in 3' UTRs; 8mer sites are usually the strongest, then 7mer-m8 and 7mer-A1

Predicted targets whose best site is 7mer-1a (25):
Qsox1, Trim44, Tdrd5, Kpna4, Sp1, Arhgef12, Tenm4, Vapb, Bmpr2, Nrp1, Inpp5k, Slc23a1, Slc41a1, Pgm5, Cela1, Pcmtd1, Igsf10, Myo18a, Nrg1, Rit2, Gid4, Zbtb38, Pik3r1, Gnptg, Eif4e

Predicted targets whose best site is 7mer-m8 (96):
Eml5, Shoc2, Pcdh9, Naa40, Mxi1, Rbmx, Csrp2, Tet3, Mex3c, A730049H05Rik, Srek1, Stt3b, Rpa1, Amer1, Wasf2, Rad9b, Vezf1, Nup153, Col8a2, Tomm6, Rad21, Ctnnd2, Med13l, Ntm, Tex9,
Tpp2, Etv3, Tsc1, Myzap, Nectin3, Lsm3, Zfp704, Qki, Stx7, Dyrk2, Arcn1, Rbm25, Diaph2, Asb3, Chl1, Foxm1, Jade1, Pds5b, Rab5b, Retreg1, Nedd9, Zfp516, Cpsf7, Hipk2, Brca1,
Atp11a, Rmnd5a, Cadm2, Gpm6a, Plp1, Hcn1, Lipa, Slc16a10, Pgm3, Kcna2, Eef1akmt2, Smad4, Agps, Apc, Bltp3b, Zfp148, Bdnf, Rbm26, Myt1l, Mef2d, Usp42, Ipo9, Ciao2a, Myh9, Fam78b,
Aff2, Ino80d, Calcrl, Lrp1b, Zfpm2, Gphn, Zfp804a, Mex3a, St6gal2, Tmem178b, Wnt7a, Klf13, Dnmt3a, Dipk2a, Polr2m, Taf4b, Klhl7, Cpox, Ugdh, Twist1, Erg

Predicted targets whose best site is 8mer (156):
Rbbp8nl, Kpnb1, Ccdc178, Hao1, Aar2, Ranbp17, Nhs, Ccne1, Smim15, Cdk5rap3, Agk, Sohlh2, Nfat5, Ppp2r2a, Ntrk3, Golga4, Gabbr2, Mbnl2, Plxna2, Dhrs9, Slc16a3, Acsm1, Mtrr, Gm9930, Larp4b,
Mindy2, Zmat4, Bcorl1, Zfp940, Fmo2, Ptbp2, Piga, Syncrip, Ttll6, Plk2, Noxred1, Aebp2, Mtfr1, Dpp10, Cldn22, Crebbp, Coa7, Atl3, Stil, Esr1, Nova1, Plekhg3, Dcun1d3, Hsp90aa1, Zfp329,
Abhd3, Exo5, Slc6a5, Nim1k, Prickle2, Ddx3x, Btf3l4, Mycbp, Fgf7, Paqr8, Limch1, Btf3, Thumpd1, Anxa4, Ubr5, Esrrb, Rab12, Fam20a, Zfp24, Vstm2a, Tmem45b, Hmga2, Nipa1, Gucy1b1, Vegfa,
N4bp2l2, Trmt6, Wdr54, Rfx7, Erfe, Gm9754, 3425401B19Rik, Tanc2, Gpr61, Rac1, Rwdd1, Slc10a1, Bcas1, Sdk1, Rragb, Hdac9, Mthfs, Phf20, Lad1, Slc39a9, Mecp2, Pacrgl, Pi15, Tfap2b, Tubgcp3,
Camk2d, Rhoa, Ccdc43, Atpaf1, Lgr4, Paqr5, Zmat3, Sugt1, Glipr1l2, Rad23a, Scaf8, Immt, Sorbs1, Tpgs2, Ube2k, Serpina10, Nfia, Zmym4, Cdh20, Psma3, Sec11c, Lactb, Eif4ebp2, Ero1a, Cdyl2,
Calm3, Ficd, Zbtb18, Dnajc3, Dctn6, Otud4, Pias1, Pclo, Mthfsl, Map2, Gatd3a, Osbpl6, Gigyf2, Plcxd2, Rs1, Gm14569, Extl2, Rab3gap1, Fkbp4, Mtmr10, Slc25a30, Slc7a6os, Armh4, Grip1, Pde4b,
Ube2v2, Ing2, Aak1, Pld1, Mras, Atf1
